Organism: Homo sapiens
Source: ChEA3 tissue library, brain
Content: genes co-expressed with the factor in samples of this tissue

Co-expressed genes (300):
IGF1, ZNF799, OR52V1P, RP11-187E13.3, LPAR6, MTND5P25, RP11-618I10.1, CHST4, DCLRE1C, EFHB, TAF13P2, RP3-329A5.1, OR4A47, AC069063.2, FASTKD2, MTND2P40, GAPDHP69, GRAMD4P5, RP11-641C17.4, FAM76A, FAM204BP, MTND6P10, RP11-57K17.1, HMGN2P15, SLC7A5P1,
SCAND3P1, LDHAL6CP, HAT1, C18orf54, RPA2P1, MOB3C, AC016292.3, C3orf70, PIGV, RP11-526A4.1, ERGIC2, RANBP17, TVP23CP2, ARB2A, SRSF6, TCF12, AC125634.1, CSTF1, SNRPGP10, PRELID1P2, AC006355.3, DYNAP, AP002962.1, NECAP1P2, GLYATL1P2,
RP11-467J12.2, SLC39A11, SLC22A25, RP11-85L21.5, SYCP3, RP11-157K17.5, RRN3P1, SAR1A, KCNE1, MMS22L, BRIP1, AQP7P2, DBI, NBPF10, ZDHHC15, PTPRZ1, TRIP11, ZNF492, DCTN4, N4BP2L2, TECRL, BLACE, NUP107, PARP15, C5orf67,
ARHGAP15, MAP3K1, SEPTIN7, SRGAP2B, NXNL2, RP11-478B9.3, CHD9, ANKRD10, SAR1B, CTD-3105H18.16, RPS18P9, SS18, RPL30P13, OR2A13P, SRGAP2C, HSBP1P1, ADH1A, ZNF284, RRM1, GAD1, PRIM1, FCRL3, MORF4L1, ZNF439, IFNE,
SRSF3, RP11-123C21.1, ZNF638, ZNF180, NUP155, KLB, RP11-15E18.5, RP11-212D19.4, GALR1, CHURC1, RDH16, ZGRF1, ARL17B, RP11-104D21.2, MBNL3, POLQ, AC005477.1, THOC2, RP11-460G11.2, GLYATL1, WTAP, AASS, RP11-453N18.1, CYSLTR1, ZNF44,
OR5AU1, INSL6, DDX60L, CTD-2566J3.2, R3HCC1L, ASB4, DMTF1, ZNF761, HTN1, CMTR2, ABCC9, LDHB, ACSM2A, CTCFL, CFAP69, ANGPTL1, SUPT16H, OR10AE3P, RP1-152L7.5, RP11-572P18.1, ASTN2, SLC35F1, KLF3P1, PSMC4, ROPN1B,
SPATA6L, AKR1B15, PGM3, SYNE2, MORC4, SYNC, RP11-153M7.3, NEK1, ZNF286A, RP11-390P2.2, RP1-76C18.1, ANAPC4, BCLAF3, HBP1, OPHN1, UBE2W, AC069213.4, PLET1, STMN1, SLC10A4, CTD-2554C21.2, ABO, REV3L, GLYAT, TRPM7,
IMPG2, ORC4, IDH1, TSC22D2, RESF1, REXO1L1P, NBPF14, RP11-347C12.8, FAM111A, TMEM236, SGMS1, CASP2, MTPAP, CDH19, FOXP2, RP11-1236K1.8, IFI44L, AL356806.3, CTD-2342N23.2, H2AZ1, INO80D, TCERG1, ALDH9A1, OMD, SLC2A5,
HTRA4, EIF1AY, C1QTNF9, IQCF3, ADAM3A, ZNF471, HDX, POTEC, UGT1A7, EIF4EP1, CSNK1A1, AC079448.1, IGFL4, CBLIF, KRT18P18, PON2, EIF4E, LCLAT1, TIGD1, SCART1, RP11-500M8.7, ANG, BLM, SUGT1, SALL3,
TIGIT, CLEC4E, DELEC1, RP11-1195F20.7, SLC30A2, RP11-505O17.1, TMC2, RP11-956A19.1, EPPIN, SLC15A2, MCTP2, ZDHHC13, ZNF812P, FRYL, TEX35, MIER1, RBM4B, LINC02898, OLA1P3, SLX4IP, ZC3H11D, FGFR3P5, WEE1, CTD-2272D18.2, GOLGA2P11,
EFCAB3, STK31, RABEPKP1, ZNF438, MPPED2, ZNF789, UHRF2, NHSL1, CTD-2062A1.2, RP11-484D2.3, CCND2, RAD51B, TCAF2, ZNF586, RP11-749H20.3, LILRB4, ZNF292, TCF4, RP1-127B20.4, CRB1, PATE4, ABCA12, ETNK1, CACNB2, FRK,
RP11-123C21.2, ZNF43, IER3IP1, RBBP6, CREB5, PGGT1B, AC130360.8, ECI2, CEP162, IGDCC4, KLKP1, MCOLN3, C6orf62, SLF1, ADGRD1, ANXA10, CYSLTR2, ZNF195, RPAP2, ADNP, TLK1, RIMKLB, LARP4, SMC2, NMT2

Transcription factor: ZNF443 (zinc finger protein 443)
